Organism: Saccharomyces cerevisiae S288C
Source: Gene Ontology annotations
Aspect: molecular function
Evidence codes: IPI physical interaction

Genes annotated directly (1):
- ATG23 (Atg23p): enables, IPI with ATG9 (occurs in transport vesicle membrane) PMID:42477132

GO term: transmembrane transporter binding
Binding to a transmembrane transporter, a protein or protein complex that enables the transfer of a substance, usually a specific substance or a group of related substances, from one side of a membrane to the other.
Identifier: GO:0044325
Parent terms: is a protein binding
